Disease: hyperekplexia 1
Species: Rattus norvegicus
Database: Rat Genome Database disease ontology annotations
Description: A hyperekplexia that has material basis in heterozygous, homozygous, or compound heterozygous mutation in the GLRA1 gene on chromosome 5q32.
Identifier: DOID:0060696
Synonyms: GLRA1-related condition; hereditary hyperekplexia 1; HKPX1
Parent terms: is a autosomal dominant disease; is a autosomal recessive disease; is a hyperekplexia
Evidence codes: ISO sequence orthology; ISS sequence or structural similarity

Genes annotated directly (2):
- Gphn (gephyrin): ISO from ClinVar PMID:25741868
- Glra1 (glycine receptor, alpha 1): ISO from OMIM; ISO from ClinVar PMID:10514101; ISS from MouseDO
